Gene list: SKNFI
Species: Homo sapiens
Database: Harmonizome dataset DepMap CRISPR Gene Dependency
Description: Neuroblastoma cell line (Cancer Dependency Map)
Link: https://depmap.org/portal/cell_line/ACH-000341
Set type: cell line
Association: gene-cell line associations by sensitivity of cell line to gene knockdown
Measurement: relative cell proliferation

Genes (451):
OR2B3, RFX3, GNG11, OR52E4, OR10G7, OR5H15, OR4C6, KRTAP20-3, NUDT10, ZNF141, DEFB114, OR8H3, RSPH3, OR5D18, OR5D16, OR10G4, OR2G6, STK26, GLCCI1, BHLHE23, OR8K1, OR8D1, OR2AP1, OR10K1, OR4K5,
IFNA8, LPAR1, OR6C1, ISL1, OR10A2, OR1E1, RASGEF1C, DEFB135, METTL2A, TMEM128, KCNIP4, OR51B6, OR8B8, NUDT11, OR8H1, CBARP, TAS2R43, DPYSL3, OR52A1, OR4M1, ANO2, OR6C65, RLN1, SMAD4, PCDHGA4,
OR4K13, KRTAP9-8, ACTR3C, ATXN7, OR6Q1, SEPTIN3, OR7E24, OR10V1, OR52W1, SEMA6A, KIFC1, OR52H1, OR4P4, OR2F2, OR2G2, NDST4, OR13C3, XKR3, OR52K2, OR5AS1, OR8B4, CD300E, OR6C70, CCL4, OR5K3,
OR11A1, OR10P1, OR4K14, SEMA6B, SMAGP, GSTA2, OR1C1, KRT86, PGAM4, ACADM, TMEM132B, DNASE2B, PSD3, MARCHF1, SPATA31A1, EFHC2, HTN1, CNGA2, DENND5A, GATA3, CCL3L3, PCCA, OLIG1, OR51M1, RARB,
OR13C8, CSNK1G2, FAM47C, GID8, SLC2A3, TRIP12, SWI5, FOXB2, CRISP2, OR56A1, PRAMEF1, GGA2, DRAM1, OR9K2, PTPRB, PPIAL4G, SMAD1, SEMA6D, SAFB, OR10W1, OR4N5, MTMR7, TRAK1, SCAF8, SSBP2,
METRNL, PRDM4, ASXL3, IFT20, OR8B12, KANK1, ATG4A, RLN2, MS4A6E, FSD1, CXCR2, RD3L, HVCN1, CYP2A6, MYCN, OR4C13, OR2T10, SIVA1, ANKRD28, TMC3, APC2, GPR18, KRTAP3-3, TLE2, OR51D1,
OR52K1, OR52A5, ACP6, CLDN22, DEUP1, SEPTIN14, H2BC18, TAF3, IFNA10, APBA1, OR1L6, SGO2, OR8S1, ICA1, KRTAP22-2, OR10H5, GFRA2, MFGE8, ERC1, FRYL, RABEP1, OR8D4, ASPM, OR52E8, ULK3,
GAMT, OR5B3, DSG4, CYP17A1, SEMA4F, BTBD2, TRIM43, PIGT, NOS1, MARCHF3, OR13A1, C7orf57, CLEC18A, OR10Q1, FABP2, PCSK5, ARPP21, GATA2, STRA6, TAS2R20, ABHD14B, LRG1, ADAM15, FBXW8, DYNC1LI2,
ATP8B2, OR5A1, PCNT, OR4K17, LMTK3, PITPNA, NLRX1, UBAC2, RET, EFNA2, OR8B2, SLC25A35, EFCAB13, APPBP2, CPN1, LDB1, CDH22, CEACAM6, CAVIN3, MAP1LC3B, SLITRK2, S1PR4, SMIM11, HMX3, ADAM12,
FAM194C, PLEKHJ1, C2orf72, BCL2L15, FGFBP2, HLA-DQB2, GH1, ITGA8, PDGFC, TPSD1, YLPM1, OR51I1, CFC1B, FCER2, OR4F6, DLGAP4, OR6V1, CBX5, OR1L4, OR4B1, CD209, OXTR, SPNS3, NUP210L, APOH,
RPL41, DNER, FHDC1, ABCA8, DCAF8, SHTN1, TEX47, ITK, DPY19L1, IFNA7, FURIN, NEXN, OR4C12, METTL2B, ERICH4, IGF1R, PDE5A, EHMT1, PDIA2, OR13H1, HPS5, C11orf65, ATP5MK, MAP2K4, OR6M1,
GRID1, DNAJC5B, PSG4, GKN1, CLGN, INPP5A, CMTM1, LACTB, ZNG1A, LINGO3, PCDHGC5, CCDC117, CYP4X1, ARPIN, IQGAP2, ELANE, STPG2, OR10G2, MUCL3, CAMTA2, TFPT, OR8K5, GNAO1, MATR3, ZNF449,
IQCK, IRS2, MAP3K13, SLC24A5, ILDR2, HERPUD2, KDM4A, OR2M2, MAPKAPK5, ZNF560, LARP1B, PPP1R35, DOCK11, PCDHA12, SHOC2, SEPTIN9, HNRNPH3, MOGAT1, SERTAD2, BICRAL, UQCR11, TOX, OR6A2, LIPN, TEDC2,
SAMD8, TAF4, ADORA1, PHLDB1, ALDH2, CD200R1L, ADO, ZNF319, ASTE1, POGZ, OR2T29, ZEB2, MZT2B, SEPTIN2, TUBD1, RASSF9, LGALS9B, CPXM2, BEND6, NCEH1, C4BPA, LIPM, ANKDD1A, GRTP1, MPND,
PIM1, GLT1D1, KBTBD2, BRPF3, EXOC2, LIN9, ATAD5, GSTK1, TEX2, SERPINI2, CCL24, B4GALT4, OR51A4, CES5A, OSGIN1, CLEC12B, CCT6B, NTPCR, OR6B1, ZNF529, TADA2B, C18orf54, ZNF326, APOE, IFNA1,
VAV1, POLR3GL, OR5M11, CHD8, TADA3, COL4A3, WASHC2A, CELF5, RPS6KA3, SEMA7A, BST1, OR4K1, OR51A2, DCP1B, PPIC, NDP, ISLR2, ADAMTSL5, OR5P2, KCNV2, CENPX, PF4, ACVR1, UBE2R2, TENM1,
PWWP3A, CEP55, SPATA9, OR2T6, GIPC3, MYH3, DHX32, ARHGAP8, FPGT, ASCC3, TMPRSS9, OR4C3, STXBP5, SMIM3, CLVS2, CASD1, CYBC1, ALOX5, EXTL3, CEP57, ADAMTS1, ALDH1A1, TNMD, TMEM67, DPP4,
SLC26A4, BMP10, STT3A, EIF3K, SUPT20H, VSX1, C11orf42, PCDHGA2, ADGRE1, C1QL3, LPAR6, NUTM2A, SLC44A5, OR1F1, GSTT2B, EXOC6B, MATK, OR51B4, MUSK, CEACAM5, NIBAN1, ASCL3, ITGA11, NRG4, ASB17,
HERC4
